# GOBP_RADIAL_GLIAL_CELL_DIFFERENTIATION

Organism: Homo sapiens
Source: MSigDB 2026.2.Hs, GO biological process

radial glial cell differentiation

Members (6):
FGF10, GPR157, HES1, METTL14, METTL3, STAT3

Exact source: GO:0060019
